# collateral sprouting in absence of injury (GO:0048669)

Organism: Rattus norvegicus
Source: miEAA, GO Annotations indirect mature

microRNAs (1):
- rno-miR-195-5p
